Gene set: Invasive Fungal Infections
Species: Homo sapiens
Database: Enrichr library DisGeNET
Set type: genes associated with a disease
Resource: https://www.disgenet.org

Genes (17):
AKR1A1, CARD9, CLEC7A, CSF2, CYP2C19, DECR1, EPHB1, FCGR2A, FXYD4, IFNG, IL10, IL6, NOS3, PLG, SLC6A2, STAT3, WDHD1
